EPO receptor signaling
Rattus norvegicus, Wikipathways, Enrichment Map gene sets

Identifier: WP1284

Genes (21):
Grb2 Mapk3 Epo Socs1 Map2k2 Pik3cg Pdk1 Map2k1 Rasa1 Akt1 Raf1 Stat5a Ptprc Mapk1 Stat5b Jak2 Irs2 Stat3 Src Sos1 Shc1
